PMC4142215 F1
Homo sapiens, Enrichr library PFOCR Pathways 2023

Study: PMC4142215
Set type: genes read from a pathway figure of a published paper
Resource: https://pfocr.wikipathways.org/

Genes (12):
- ERBB2 (erb-b2 receptor tyrosine kinase 2)
- BAD (BCL2 associated agonist of cell death)
- AR (androgen receptor)
- JUN (Jun proto-oncogene, AP-1 transcription factor subunit)
- ERBB3 (erb-b2 receptor tyrosine kinase 3)
- ERBB4 (erb-b2 receptor tyrosine kinase 4)
- SHE (Src homology 2 domain containing E)
- MTOR (mechanistic target of rapamycin kinase)
- EGF (epidermal growth factor)
- BTC (betacellulin)
- CBL (Cbl proto-oncogene)
- TRG (T cell receptor gamma locus)
